Organism: Homo sapiens
Source: miEAA, miRandola mature

microRNAs (132):
hsa-miR-598-3p hsa-miR-199a-3p hsa-miR-375-3p hsa-miR-25-3p hsa-miR-532-5p hsa-miR-30a-5p hsa-miR-15a-5p hsa-miR-194-5p hsa-miR-630 hsa-miR-9-3p hsa-miR-7-5p hsa-miR-571 hsa-miR-34a-3p hsa-miR-148a-3p hsa-miR-576-3p hsa-miR-20b-5p hsa-miR-103a-3p hsa-miR-18b-5p hsa-miR-204-5p hsa-miR-376a-3p hsa-miR-328-3p hsa-miR-513a-3p hsa-miR-770-5p hsa-miR-185-5p hsa-miR-486-5p
hsa-miR-197-3p hsa-miR-34a-5p hsa-miR-18a-5p hsa-miR-130b-3p hsa-miR-505-5p hsa-miR-93-5p hsa-miR-485-3p hsa-miR-339-3p hsa-miR-362-3p hsa-miR-205-5p hsa-miR-639 hsa-miR-378a-3p hsa-miR-99a-3p hsa-miR-190b-5p hsa-miR-106a-5p hsa-miR-629-3p hsa-miR-133a-3p hsa-miR-92a-3p hsa-miR-30e-5p hsa-miR-374a-5p hsa-let-7g-5p hsa-miR-221-3p hsa-miR-101-3p hsa-let-7d-5p hsa-miR-596
hsa-let-7i-5p hsa-miR-654-3p hsa-miR-423-5p hsa-let-7b-5p hsa-miR-17-5p hsa-miR-429 hsa-miR-572 hsa-miR-22-5p hsa-miR-27a-3p hsa-miR-422a hsa-miR-223-3p hsa-miR-26b-5p hsa-miR-301a-3p hsa-let-7d-3p hsa-miR-193a-5p hsa-miR-151a-3p hsa-miR-20a-5p hsa-miR-215-5p hsa-miR-200c-3p hsa-miR-192-5p hsa-miR-22-3p hsa-miR-376c-3p hsa-miR-19b-3p hsa-miR-23a-3p hsa-miR-30d-5p
hsa-miR-143-3p hsa-miR-660-5p hsa-miR-224-5p hsa-miR-19b-1-5p hsa-miR-186-5p hsa-miR-16-5p hsa-miR-141-3p hsa-miR-875-5p hsa-miR-335-5p hsa-miR-130a-3p hsa-miR-24-3p hsa-miR-148b-3p hsa-miR-212-3p hsa-miR-601 hsa-miR-591 hsa-miR-340-5p hsa-miR-320a-3p hsa-miR-451a hsa-miR-222-3p hsa-miR-580-3p hsa-miR-19a-3p hsa-miR-296-5p hsa-miR-425-3p hsa-miR-363-3p hsa-miR-29c-3p
hsa-miR-140-3p hsa-miR-26b-3p hsa-miR-15a-3p hsa-miR-144-3p hsa-miR-99a-5p hsa-miR-622 hsa-miR-579-3p hsa-miR-338-3p hsa-miR-142-5p hsa-miR-122-5p hsa-miR-378a-5p hsa-miR-324-3p hsa-miR-10b-3p hsa-miR-93-3p hsa-miR-100-5p hsa-miR-210-3p hsa-miR-21-5p hsa-miR-424-5p hsa-miR-374b-5p hsa-miR-146a-5p hsa-miR-29b-3p hsa-miR-584-5p hsa-miR-425-5p hsa-miR-29a-3p hsa-miR-193b-3p
hsa-miR-324-5p hsa-miR-361-5p hsa-miR-27b-3p hsa-miR-145-3p hsa-miR-200b-3p hsa-miR-766-3p hsa-miR-107

microRNA set: Ago2
